# TLK1 (tousled like kinase 1)

Organism: Homo sapiens
Source: KEA3, ARCHS4.coexp library
Content: genes co-expressed with the kinase across public RNA-seq samples

Co-expressed genes (300):
STRN3, WTAP, TBC1D24, VSIG10, RAP2C, COMMD10, NUP50, TRAPPC3L, ARF6, BNIP3P17, CBR4, MOB1B, NAA15, MMS22L, SLC39A11, POGLUT1, RAP2B, SKA2, UBE4A, DNMT3A, BTF3L4, ETNK1, SINHCAF, FAM76A, TMEM126B,
MOB1A, H2AZ1, SCG5, SRGAP2B, SAMD12, PRXL2C, NT5DC3, CDC42BPA, PRPF39, RDX, NHSL1, SRPRB, PTEN, TCF23, TIAL1, USP44, ZFP42, FAM117B, PFKFB2, BMS1P16, SEC22B, ING3, GOLIM4, TERF1, CACNB2,
PARD6B, REEP3, CACUL1, SYNJ2BP, TMEM209, XRRA1, AASS, LIN7C, GOLT1B, TVP23B, GTF2E1, BEND3, NDUFA5, NR6A1, ZFX, G3BP1, UBE2V2, DCUN1D1, PPP1CB, GPR22, NRXN1, ZC3H4, ZNF284, UBE2G1, SYT14,
SLC39A9, ZNG1A, ARID2, TMEM170A, FAM171B, SAR1B, IDH1, DNAJC3, MCOLN3, SLX4IP, ZNF286A, TSPYL1, TMEM41B, SLC30A8, PAN3, SET, SLC30A7, RBBP4, ATG12, BEND2, DCUN1D4, DNAJC24, SH3BGRL2, ERGIC2, PSMB5,
PHKG1, TNRC6B, DCAF13, CNOT9, CARMIL1, MRPL42, SKIL, ZNF252P, LCLAT1, THUMPD1, NAE1, EIF4E, ZIC2, ORC3, PAK1IP1, ELOVL6, PCMTD2, PAPOLA, UBA6, L1TD1, GCG, MRPL39, TMEM263, HIBCH, CCNC,
TCEAL8, TTC39C, SMAD2, SRP9, GCNT4, MARCKS, TMEM33, PPP6R3, SPCS1, FNIP1, PSMD11, ZNF518B, EIF4EP2, RAP1GDS1, EFNA5, RIN2, BCAT1, TRAPPC2, RANBP17, PER2, NUP155, PSMD12, SALL4, MARVELD2, DDAH1,
DNAJA2, HIGD1A, PAFAH1B2, HMGB1, ANP32E, CSNK2A2, TMTC3, ATRX, EIF1AD, SRSF3, MDH1, CSNK1A1, SDHD, R3HDM2, CSTF1, OCLN, TXLNA, ACVR2A, YWHAZ, GAN, PCNP, CHP1, PHACTR2, POLR3G, RCHY1,
SAMD8, MARCHF6, CRIPTO3, TMED4, PDS5B, PPP3CA, BET1, BCL10, CAMK2D, NUP35, TMX1, TRIM59, RO60, MIER1, JKAMP, ADNP, ZDHHC2, SSR1, SRGAP2C, RRAGD, IAH1, ZFAND1, B3GNT7, TM4SF4, RRP15,
TULP4, PDCD10, ANKRD10, CXADR, EIF2S3, CRIPTO, RAB21, CTTN, PRDX3, ZNF662, ENAH, MTPAP, IGDCC4, NAA20, PSMA3, HELLS, ANKRD40, TMEM167A, HNRNPH1, RGPD5, EAF1, PGGT1B, SRSF6, MIMS1, PTBP2,
AK4, WSB2, CAPZA1, RAB11A, STON2, BARD1, PRELID3B, BZW1, PALS2, BROX, ZNF483, SKP1, NPAP1, TRA2A, WNK3, DPYSL2, ZNF121, NANOG, AEBP2, LGALSL, ANO5, EIF2S1, EXOSC6, TBL1XR1, DAAM1,
RAD52, SLC35F2, KLHL28, PCMTD1, CPNE8, THRAP3, BAG4, THOC2, SMU1, FAM234B, THAP5, ZNF814, CCDC138, SERINC5, SBNO1, CHGB, MORF4L1, TOR1AIP2, DNAJC16, CNEP1R1, MAPK1IP1L, EYA3, NXNL2, MAK16, SUGT1,
AGO1, INO80D, SLC39A10, DCP2, LSM12, SSB, SRSF10, NUDT19, LYSMD1, SAR1A, CASP2, SUMO1, PARPBP, RBBP5, GPBP1, RAB33B, PNPO, NUP43, VMA21, FANCL, ZNF280B, SCGN, SENP5, ZBTB44, SNRPN
